# PRDM5 (PR/SET domain 5)

Organism: Homo sapiens
Source: DoRothEA, low-confidence levels D and E
Confidence scale: A (highest, curated) to E (lowest, predicted from motifs or co-expression)

Confidence E, negative mode of regulation (505):
AADAT, AASS, ABI2, ACBD6, ACOX2, ACSS3, ACVR2A, ADAM12, ADAM22, ADAM23, ADAM32, ADAMTS12, ADAMTS6, ADAMTS7, ADAMTSL3, ADGRB3, AFG2A, AHI1, AKAP11, AKAP7, ALG9, ALKBH8, ALMS1, ANAPC1, ANK2,
ANKAR, ANKDD1A, ANKRD36, ANKRD36B, ANKRD36C, ANKRD6, ANP32E, ANTXR1, APBB2, ARHGAP12, ARHGAP21, ARHGEF40, ARHGEF6, ARMC2, ARMCX1, ARMCX4, ARMCX5, ARVCF, ASPH, ASTN2, B3GALNT1, B3GNT9, B4GALNT1, B4GALT6, BBIP1,
BBOF1, BBS4, BDH2, BEX3, BHLHE41, BICC1, BICD1, BNC2, C1QTNF3, C3orf70, CA5B, CACHD1, CAPS2, CARF, CASD1, CATSPERT, CAV2, CBX5, CCDC14, CCDC169, CCDC200, CCDC39, CCDC50, CCDC88A, CCND2,
CD47, CDH11, CEP112, CEP120, CEP126, CEP170, CEP44, CEP57, CEP57L1, CEP78, CEP83, CEP85L, CFAP91, CHIC1, CIBAR1, CIP2A, CLASP2, CMPK2, CNTLN, CNTN1, CNTN6, CNTNAP1, COBLL1, COL15A1, COL16A1,
COL21A1, COL5A1, COL6A1, COL6A2, COQ7, CORO2B, COX18, CPLANE1, CPSF6, CREB3L2, CRISPLD1, CRYZL1, CTSO, CYP46A1, CZIB, DCAF16, DCBLD2, DCLK2, DDHD1, DDHD2, DDX60, DDX60L, DENND1B, DENND6A, DGKE,
DGKH, DICER1, DIRAS3, DIS3L2, DLC1, DMD, DMGDH, DMXL2, DNAH14, DNAJC10, DNAJC18, DNM1L, DNM3, DOK6, DOP1A, DPH6, DPY19L3, DPYSL3, DRP2, DTWD1, DZIP1, DZIP1L, ECD, EEF1AKMT2, EEIG2,
EFEMP2, EID1, EID2B, EPB41L2, EPHA3, EPM2AIP1, ERCC6L2, EXOG, EXTL2, FAM171B, FAM204A, FAM47E, FANCM, FAR1, FBXL2, FBXO36, FBXO4, FBXW8, FER, FGF13, FGF2, FIGN, FKBP14, FKBP7, FKTN,
FLI1, FNDC3A, FPGT-TNNI3K, FREM1, FSD1L, FUBP1, FXYD6, GALNT16, GAS7, GDAP1, GK5, GLI1, GLI2, GLI3, GLMN, GNB4, GNPDA2, GOLGA8N, GOLIM4, GPALPP1, GPATCH2, GPR173, GPRASP1, GRIK3, GSAP,
GSTM2, GUCY1A2, GULP1, GXYLT2, HAUS7, HCFC2, HDAC9, HDX, HECTD2, HFM1, HGF, HGSNAT, HLTF, HMGB1, HMGCLL1, HMGN5, HNRNPA3, HNRNPDL, HNRNPR, HSF2BP, HSPA12A, HYDIN, HYKK, IBTK, ICA1L,
IDS, IFI44, IFI44L, IFT27, IFT52, IFT81, IFT88, IGSF11, INPP4A, INSC, INTS2, IRAG1, KCNIP4, KIAA0825, KIAA1328, KLHDC1, KLHL13, KLHL4, KPNA5, LAMA4, LDLRAD2, LEPROT, LIMA1, LIMCH1, LIX1L,
LOXL2, LPGAT1, LRCH2, LRP6, LRRC34, LRRC49, LRRC70, LRRCC1, LYPLAL1, MAGED2, MAGI2, MAPK10, MAPK8, MAPK9, MBOAT2, MCAM, MDFIC, ME3, MEF2A, MEF2C, MFAP4, MFSD8, MICU3, MIPOL1, MISO1,
MMP16, MON2, MROH8, MTAP, MTR, MTX3, MX1, MYEF2, MYOC, NAALAD2, NAALADL2, NAP1L3, NAP1L5, NAV2, NAV3, NDNF, NECAB1, NHS, NIBAN1, NID2, NIPSNAP3A, NKAIN2, NLGN3, NOVA1, NPAS3,
NR2C1, NUBPL, NUCKS1, NUDT6, OLFML1, P3H3, PABPC5, PACRGL, PAQR3, PARP11, PARP2, PBX1, PCBP4, PCDHB10, PCDHB12, PCDHB14, PCDHB16, PCDHB4, PCDHB5, PCDHB7, PCDHGA5, PDE5A, PDE8B, PDGFC, PDLIM7,
PHIP, PHLDB1, PIAS2, PIBF1, PIP4P2, PJA2, PKD2, PKN2, PKNOX2, PLAAT5, PLCB1, PLEKHA2, PLEKHH2, PLPPR4, PLSCR4, PLXNB3, PMP22, POGLUT3, POLK, POT1, POU2F1, PPFIBP1, PPIP5K2, PPP1R12A, PREPL,
PREX2, PRKG1, PRTFDC1, PRTG, PSIP1, PTCH2, PTGFR, RAB11FIP2, RAB28, RADX, RANBP17, RASA1, RASAL2, RBBP7, RBFOX2, RBM25, RBMS3, RCOR3, RECK, RERG, RFX5, RFX8, RFXAP, RGS22, RHOT1,
RIMKLB, RNF141, RNF180, RNF217, RPS6KL1, RRAGB, RSAD2, RTEL1-TNFRSF6B, RTTN, RUNX1T1, RYR3, SAXO6, SBF2, SCFD1, SCHIP1, SCML1, SDC2, SEMA3D, SEMA5A, SEMA6D, SENP6, SENP7, SEPTIN2, SETBP1, SGCD,
SGCE, SHPRH, SKIC8, SLC10A7, SLC12A1, SLC16A2, SLC23A2, SLC25A32, SLC25A36, SLC26A7, SLC30A9, SLC35A3, SLC4A7, SLC8A1, SLIT2, SLIT3, SMARCE1, SMIM10, SNTB1, SORCS1, SPAG16, SPAG8, SPATA20, SPATA6, SPEF2,
SSPN, STARD9, STING1, STK32A, STX7, SYNE1, SYTL2, TANC1, TARBP1, TAS2R14, TBC1D32, TBCEL, TCEAL7, TCERG1, TCF4, TCTN1, TECTA, TET2, TIMP2, TLCD5, TMEM168, TMEM231, TMEM237, TMEM263, TMEM67,
TNRC6C, TRAF5, TRAPPC6B, TRDMT1, TRIM2, TRIM33, TRMT11, TRO, TRPC1, TRPM3, TSEN2, TSHZ3, TSPAN2, TTC14, TTC21B, TTC28, TTC8, TTYH2, TUB, TXNRD3, U2SURP, UBA5, UBALD2, UBR1, UGGT2,
USP11, VAMP4, VPS36, VSTM4, WDR17, WDR70, WSB1, XKR4, XPO4, YTHDC2, ZBTB7B, ZC2HC1A, ZC3H12B, ZDHHC15, ZDHHC17, ZNF25, ZNF280C, ZNF280D, ZNF333, ZNF445, ZNF483, ZNF516, ZNF519, ZNF529, ZNF532,
ZNF618, ZNF660, ZNF662, ZNHIT6, ZRANB2
